methylmalonic acidemia cblB type
Danio rerio, Alliance of Genome Resources disease annotations

A methylmalonic acidemia characterized by autosomal recessive inheritance, defects in the synthesis of AdoCbl, vitamin B12 therapy responsiveness and that has material basis in homozygous or compound heterozygous mutation in the MMAB gene on chromosome 12q24.

Identifier: DOID:0060743
Synonyms: cblB methylmalonic acidemia; cobalamin B disease; MACB; methylmalonic aciduria cblB type; methylmalonic aciduria, vitamin B12-responsive, due to defect in synthesis of adenosylcobalamin--cbl B; methylmalonic aciduria, vitamin B12-responsive, due to defect in synthesis of adenosylcobalamin, cblB complementation type
Parent terms: is a methylmalonic acidemia
Evidence codes: IEA electronic annotation

Associated genes (1):
- mmab (metabolism of cobalamin associated B): implicated via orthology, IEA based on MMAB (Hsa)
